positive regulation of mitotic nuclear envelope disassembly
Sus scrofa, Gene Ontology annotations

Any process that activates or increases the frequency, rate or extent of mitotic nuclear envelope disassembly.

Identifier: GO:1905559
Synonyms: positive regulation of mitotic nuclear envelope breakdown; positive regulation of mitotic nuclear envelope catabolism; positive regulation of mitotic nuclear envelope degradation; up regulation of mitotic nuclear envelope breakdown; up regulation of mitotic nuclear envelope catabolism; up regulation of mitotic nuclear envelope degradation
Parent terms: is a positive regulation of cellular component organization; is a positive regulation of cell cycle process; is a regulation of mitotic nuclear envelope disassembly
Regulates: positively regulates mitotic nuclear membrane disassembly
Aspect: biological process
Evidence codes: IEA electronic annotation

Genes annotated directly (1):
- PLK1 (polo like kinase 1): involved in, IEA
